# desmosome organization

Organism: Danio rerio
Source: Gene Ontology annotations
Aspect: biological process
Evidence codes: IBA biological aspect of ancestor; IEA electronic annotation; IGI genetic interaction; IMP mutant phenotype

A process that is carried out at the cellular level which results in the assembly, arrangement of constituent parts, or disassembly of a desmosome. A desmosome is a patch-like intercellular junction found in vertebrate tissues, consisting of parallel zones of two cell membranes, separated by an space of 25-35 nm, and having dense fibrillar plaques in the subjacent cytoplasm.

Genes annotated directly (6):
- dspa (desmoplakin a): acts upstream of or within, IGI with ZFIN:ZDB-GENO-241004-4 PMID:38057295 | involved in, IMP PMID:29522173; IEA
- dspb (desmoplakin b): acts upstream of or within, IGI with ZFIN:ZDB-GENO-241004-4 PMID:38057295 | involved in, IMP PMID:29522173; IEA
- grhl1 (grainyhead like transcription factor 1): acts upstream of or within, IMP PMID:25896282
- pkp2 (plakophilin 2): acts upstream of or within, IMP PMID:23124967 | involved in, IBA
- pleca (plectin a): involved in, IEA
- plecb (plectin b): involved in, IEA

Further genes annotated to more specific terms (3):
jupa dsc2l dsg2.1

Identifier: GO:0002934
Parent terms: is a cell-cell junction organization
Child terms with annotated genes: desmosome assembly (2); desmosome maintenance (1)
